demethylation
Caenorhabditis elegans, Gene Ontology annotations

The process of removing one or more methyl groups from a molecule.

Identifier: GO:0070988
Parent terms: is a metabolic process
Child terms with annotated genes: oxidative demethylation (1)
Aspect: biological process
Evidence codes: IEA electronic annotation; ISS sequence or structural similarity

Genes annotated directly (2):
- cblc-1 (MMACHC-like protein): involved in, ISS
- nmad-1 (DNA N6-methyl adenine demethylase): involved in, IEA

Further genes annotated to more specific terms (1):
alkb-1
